Relations of Homo sapiens ATP5PO in MSigDB transcription factor motif sets, through Pathway Commons

ATP5PO has its expression controlled by ESR1; NR2F2; NRF1; PITX2.